Organism: Bos taurus
Source: Gene Ontology annotations
Aspect: biological process
Evidence codes: IBA biological aspect of ancestor; IEA electronic annotation; ISS sequence or structural similarity

Genes annotated directly (4):
- ANAPC16 (anaphase promoting complex subunit 16): involved in, IEA; ISS; IBA
- CAND1 (cullin associated and neddylation dissociated 1): involved in, ISS; IBA
- KCTD13 (potassium channel tetramerization domain containing 13): involved in, IBA; IEA; ISS
- RNF220 (ring finger protein 220): involved in, IBA; ISS; IEA

Genes annotated directly: involved in, IEA (242):
BBS5, RING1, ANAPC10, MARCHF9, NSMCE2, FBXO45, FBXO6, HECW2, UBE2D1, ASB7, RNF169, UBE2Q2, SOCS4, SOCS3, UBE3D, RNF186, TRIP12, TRIM13, UBE2T, HUWE1, PDZRN3, TRIM9, KLHL18, MARCHF11, KLHDC3,
RNF26, KLHL17, ASB2, MARCHF5, TRIM37, LTN1, ABCB11, UBA7, RNF217, ARRDC1, KLHDC10, WWP2, UBE4B, CUL7, CUL4B, SH3RF3, SPSB4, KLHDC2, SMURF1, ASB17, RNF31, WWP1, UBE2W, UBAC1, UBE2C,
RNF19A, DDB2, DTX2, RNF181, ASB6, RNF8, TRIM23, PEX12, UBE2G2, ANAPC4, TRIM17, UBOX5, CDC26, TTC3, RNF151, UBE2S, AREL1, ZNRF1, SDE2, CUL5, SOCS1, RNF111, FBXL7, TRIM3, ASB8,
TRIM71, UBE3A, ASB15, TRIM56, NEDD4L, OS9, KCTD11, ASB14, FBXO31, DTX4, UBE2L6, NEDD4, UBE2N, PELI3, FBXW7, DCAF17, UBE2E3, RNF166, CUL9, LOC101906182, DDA1, FBXW5, KLHL8, TRIM38, VCPIP1,
CBLB, TULP4, RNF40, RNF20, RLIM, TRIM47, UBE2G1, UBE2B, MYLIP, ARRB2, SYVN1, RNF19B, WSB2, SPSB2, DCAF16, CUL3, PRPF19, SOCS7, ENC1, NEURL2, TRIM32, FBXL22, SOCS5, FBXO48, DCAF13,
KLHL24, SOCS2, TRIM24, TRIM33, MAGEF1, BRAP, SKP1, ANAPC2, FEM1C, FBXL3, KLHL2, MARCHF4, RNF126, FEM1A, HECW1, ERCC8, FBXO4, CUL2, DCAF1, KLHL15, ARIH2, MARCHF8, RNF144A, ATG3, RNF123,
MDM2, RAB40B, ANKIB1, RNF114, TRAF3IP2, UBE2H, KLHL36, DCAF12, SHARPIN, UBE4A, BTRC, ASB10, ASB3, RNF5, ANAPC15, RNF144B, KCMF1, DTX3L, DCAF4, WSB1, TMEM129, SPOP, BRCA1, KLHL25, LZTR1,
TRIM2, LOC112448833, STUB1, RNF146A, RNF41, PPIL2, KLHL7, F6R8Z4, RNF157, RBBP6, UBE2K, RNF112, WDSUB1, HECTD1, ASB18, ANAPC5, UBE2D3, FBXL17, DCAF11, TRIM52, SIAH3, RNF139, BIRC6, RNF128, ASB16,
UBE2J2, UBE2D2, MGRN1, SOCS6, ARRDC4, TRPC4AP, MARCHF1, RNF14, TRAF6, PELI2, ASB13, ZNRF3, RNF170, SIRT1, DTX1, LOC100336539, CISH, DTX3, BIRC7, SIAH2, PRKN, NEUROD2, RFWD3, RAD18, MARCHF6,
CBLL1, ANAPC13, FBXO3, TRIM28, SH3RF1, SPSB3, TRIM41, CUL1, ASB1, RNF13, FBXL12, SIAH1, RNF43, MUL1, RNF146, RNF10, KLHL12

Genes annotated directly: involved in, IBA (17):
- LOC521092 (E3 ubiquitin-protein ligase RLIM)
- HERC4 (HECT and RLD domain containing E3 ubiquitin protein ligase 4)
- HERC5 (HECT and RLD domain containing E3 ubiquitin protein ligase 5)
- RNF208 (ring finger protein 208)
- ZNF598 (zinc finger protein 598, E3 ubiquitin ligase)
- UBD (ubiquitin D)
- RPS27A (ribosomal protein S27a)
- UBA52 (ubiquitin A-52 residue ribosomal protein fusion product 1)
- HERC6 (HECT and RLD domain containing E3 ubiquitin protein ligase family member 6)
- UBC (ubiquitin C)
- CAND2 (cullin associated and neddylation dissociated 2 (putative))
- DET1 (DET1 partner of COP1 E3 ubiquitin ligase)
- A0A3Q1M862
- MSL2 (MSL complex subunit 2)
- RNF227 (ring finger protein 227)
- RNF228 (ring finger protein 228)
- UBB (ubiquitin B)

Genes annotated directly: involved in, IBA; IEA (21):
UBR3, UBA1, UBR2, ASB5, RNF6, ASB9, ANAPC7, CUL4A, CDC27, ANAPC11, RNF183, FBXW8, UHRF2, MARCHF3, UBR1, CDC23, UBA6, UHRF1, MKRN3, LOC532022, TNFAIP1

Genes annotated directly: involved in, IEA; ISS (13):
RNF34, KLHL9, SPSB1, FBXL5, ARIH1, RNF168, RNF25, RNF138, FBXO9, KLHL21, FBXL21, VCP, NFE2L2

Genes annotated directly: involved in, ISS; IEA (17):
DDB1 KLHL3 KLHL20 HACE1 ZSWIM8 FBXO2 UBE2L3 ELOC TRIM21 FBXL2 CRBN PCMTD1 FBXL15 RNF113A TRIM11 KLHL13 FBXO7

Genes annotated directly: involved in, ISS (4):
CCNF UVSSA NUB1 RACK1

Genes annotated directly: involved in, IEA; IBA (6):
DCAF15 HERC2 MIB1 MIB2 PCNP RNF103

Genes annotated directly: involved in, ISS; IBA; IEA (4):
MARCHF2, ASB11, FBXO25, FBXO32

Shown not to apply (2):
- NEDD8 (NEDD8 ubiquitin like modifier): involved in, IBA
- E1BJ64: involved in, IBA

Further genes annotated to more specific terms (83):
- A0A3Q1M257
- AKTIP (AKT interacting protein)
- AMBRA1 (autophagy and beclin 1 regulator 1)
- AMFR (autocrine motility factor receptor)
- ANAPC1 (anaphase promoting complex subunit 1)
- BARD1 (BRCA1 associated RING domain 1)
- CDC16 (cell division cycle 16)
- CNOT4 (CCR4-NOT transcription complex subunit 4)
- DTL (denticleless E3 ubiquitin protein ligase homolog)
- DZIP3 (DAZ interacting zinc finger protein 3)
- FANCL (FA complementation group L)
- FBXO28 (F-box protein 28)
- FBXO38 (F-box protein 38)
- FBXW11 (F-box and WD repeat domain containing 11)
- HECTD2 (HECT domain E3 ubiquitin protein ligase 2)
- HLTF (helicase like transcription factor)
- ITCH (itchy E3 ubiquitin protein ligase)
- KBTBD6 (kelch repeat and BTB domain containing 6)
- KBTBD8 (kelch repeat and BTB domain containing 8)
- KLHL22 (kelch like family member 22)
- KLHL42 (kelch like family member 42)
- LOC112446327 (cullin-1-like)
- LOC132345506 (E3 ubiquitin-protein ligase RNF126-like)
- LRSAM1 (leucine rich repeat and sterile alpha motif containing 1)
- MARCHF7 (membrane associated ring-CH-type finger 7)
- MID2 (midline 2)
- MKRN1 (makorin ring finger protein 1)
- MKRN2 (makorin ring finger protein 2)
- NFX1 (nuclear transcription factor, X-box binding 1)
- NHLRC1 (NHL repeat containing E3 ubiquitin protein ligase 1)
- NQO1 (NAD(P)H quinone dehydrogenase 1)
- OBI1 (ORC ubiquitin ligase 1)
- PELI1 (pellino E3 ubiquitin protein ligase 1)
- RAG1 (recombination activating 1)
- RBCK1 (RANBP2-type and C3HC4-type zinc finger containing 1)
- RBX1 (ring-box 1)
- RC3H1 (ring finger and CCCH-type domains 1)
- RC3H2 (ring finger and CCCH-type domains 2)
- RNF11 (ring finger protein 11)
- RNF115 (ring finger protein 115)
- RNF122 (ring finger protein 122)
- RNF125 (ring finger protein 125)
- RNF135 (ring finger protein 135)
- RNF141 (ring finger protein 141)
- RNF152 (ring finger protein 152)
- RNF167 (ring finger protein 167)
- RNF180 (ring finger protein 180)
- RNF39 (ring finger protein 39)
- RNF7 (ring finger protein 7)
- SHPRH (SNF2 histone linker PHD RING helicase)
- SKP2 (S-phase kinase associated protein 2)
- SOD1 (superoxide dismutase 1)
- TNFAIP3 (TNF alpha induced protein 3)
- TNKS2 (tankyrase 2)
- TOPORS (TOP1 binding arginine/serine rich protein, E3 ubiquitin ligase)
- TRAF2 (TNF receptor associated factor 2)
- TRIM10 (tripartite motif containing 10)
- TRIM26 (tripartite motif containing 26)
- TRIM55 (tripartite motif containing 55)
- TRIM6 (tripartite motif containing 6)
- TRIM62 (tripartite motif containing 62)
- TRIM65 (tripartite motif containing 65)
- TRIM68 (tripartite motif containing 68)
- TRIM69 (tripartite motif containing 69)
- TRIM8 (tripartite motif containing 8)
- UBE2A (ubiquitin conjugating enzyme E2 A)
- UBE2D4 (ubiquitin conjugating enzyme E2 D4)
- UBE2E1 (ubiquitin conjugating enzyme E2 E1)
- UBE2J1 (ubiquitin conjugating enzyme E2 J1)
- UBE2O (ubiquitin conjugating enzyme E2 O)
- UBE2QL1 (ubiquitin conjugating enzyme E2 QL1)
- UBE2R2 (ubiquitin conjugating enzyme E2 R2)
- UBE2U (ubiquitin conjugating enzyme E2 U)
- UBE2V1 (ubiquitin conjugating enzyme E2 V1)
- UBE2V2 (ubiquitin conjugating enzyme E2 V2)
- UBE3B (ubiquitin protein ligase E3B)
- UBE3C (ubiquitin protein ligase E3C)
- UBR4 (ubiquitin protein ligase E3 component n-recognin 4)
- UBR5 (ubiquitin protein ligase E3 component n-recognin 5)
- WDR24 (WD repeat domain 24)
- WDR77 (WD repeat domain 77)
- ZFP91 (ZFP91 zinc finger protein, atypical E3 ubiquitin ligase)
- ZSWIM2 (zinc finger SWIM-type containing 2)

GO term: protein ubiquitination
The process in which one or more ubiquitin groups are added to a protein.
Identifier: GO:0016567
Synonyms: protein ubiquitinylation; protein ubiquitylation
Parent terms: is a protein modification by small protein conjugation
Child terms with annotated genes: protein polyubiquitination (176); protein monoubiquitination (25); protein autoubiquitination (41)
